RO3300167-000
Homo sapiens, Probes & Drugs

Targets (11):
- AAK1 (AP2 associated kinase 1): inhibitor; biochemical pActivity 5.82
- AURKA (aurora kinase A): inhibitor; biochemical pActivity 6.31
- ERN1 (endoplasmic reticulum to nucleus signaling 1): inhibitor; biochemical pActivity 5.81
- GSK3B (glycogen synthase kinase 3 beta): biochemical pActivity 6.66
- LATS1 (large tumor suppressor kinase 1): inhibitor; biochemical pActivity 5.77
- MARK4 (microtubule affinity regulating kinase 4): inhibitor; biochemical pActivity 5.83
- PAK4 (p21 (RAC1) activated kinase 4): inhibitor; biochemical pActivity 6.24
- PRKD2 (protein kinase D2): inhibitor; biochemical pActivity 5.83
- PRKD3 (protein kinase D3): inhibitor; biochemical pActivity 5.74
- STK3 (serine/threonine kinase 3): inhibitor; biochemical pActivity 6.08
- STK4 (serine/threonine kinase 4): inhibitor; biochemical pActivity 6.19
